Organism: Homo sapiens
Source: Harmonizome dataset GeneSigDB Published Gene Signatures
Set type: PubMedID
Association: gene-PubMedID associations by PubMedID of publication reporting gene signature
Measurement: association by data aggregation

Genes (49):
ABCG2, ABL2, ARHGDIB, CASP9, CDK9, CEACAM5, CHEK1, DDX18, DNTT, FASTK, FGF6, GAD2, GSR, GSTM1, HDAC3, HNRNPL, IFNG, IGFBP4, IL15RA, IRS4, ITGA8, ITGA9, ITGB1, ITGB7, ITGB8,
KRT7, MAP1B, MAP2K4, MDM2, MGMT, MMP17, MMP2, NFKB1, NME2, PLA2G2A, PLCD1, POLB, PRKAR1B, PRKCD, PTBP1, RHOG, RND2, TFAP2B, TIE1, TIMP3, TNF, TYMS, UGT1A1, XDH

Set: 12643756-table2
Study: PMID:12643756
Link: http://genesigdb.org/genesigdb/signaturedetail.jsp?signatureId=12643756-table2
